# North American Indian Childhood Cirrhosis

Organism: Homo sapiens
Source: Rat Genome Database disease ontology annotations
Evidence codes: IAGP association of genotype and phenotype

Genes annotated directly (1):
- UTP4 (UTP4 small subunit processome component): IAGP from ClinVar; IAGP from ClinVar PMID:12417987; IAGP from ClinVar PMID:17576681; 2 more

Identifier: DOID:9006899
Synonyms: HEREDITARY NORTH AMERICAN INDIAN CHILDHOOD CIRRHOSIS; NAIC
Parent terms: is a primary biliary cholangitis
